Set: Multiple Endocrine Neoplasia
Species: Homo sapiens
Database: Enrichr library DisGeNET
Set type: genes associated with a disease
Resource: https://www.disgenet.org

Genes (48):
- AIP (AHR interacting HSP90 co-chaperone)
- BCL2 (BCL2 apoptosis regulator)
- CALB1 (calbindin 1)
- CALCA (calcitonin related polypeptide alpha)
- CASR (calcium sensing receptor)
- CCND1 (cyclin D1)
- CD109 (CD109 molecule)
- CDC73 (cell division cycle 73)
- CDKN1B (cyclin dependent kinase inhibitor 1B)
- CDKN2A (cyclin dependent kinase inhibitor 2A)
- CDKN2C (cyclin dependent kinase inhibitor 2C)
- CDKN3 (cyclin dependent kinase inhibitor 3)
- CIB1 (calcium and integrin binding 1)
- CXCR4 (C-X-C motif chemokine receptor 4)
- DCTN6 (dynactin subunit 6)
- FGF2 (fibroblast growth factor 2)
- FRS2 (fibroblast growth factor receptor substrate 2)
- FUT4 (fucosyltransferase 4)
- GAST (gastrin)
- GDNF (glial cell derived neurotrophic factor)
- GFRA4 (GDNF family receptor alpha 4)
- GHSR (growth hormone secretagogue receptor)
- GNAS (GNAS complex locus)
- GRN (granulin precursor)
- IFI27 (interferon alpha inducible protein 27)
- MEA1 (male-enhanced antigen 1)
- MEN1 (menin 1)
- NF1 (neurofibromin 1)
- POMC (proopiomelanocortin)
- PPY (pancreatic polypeptide)
- PRKAR1A (protein kinase cAMP-dependent type I regulatory subunit alpha)
- PSMD9 (proteasome 26S subunit, non-ATPase 9)
- PTH (parathyroid hormone)
- PTPN11 (protein tyrosine phosphatase non-receptor type 11)
- RET (ret proto-oncogene)
- RPA2 (replication protein A2)
- SARDH (sarcosine dehydrogenase)
- SDHB (succinate dehydrogenase complex iron sulfur subunit B)
- SDS (serine dehydratase)
- SMAD3 (SMAD family member 3)
- STAT3 (signal transducer and activator of transcription 3)
- TICAM2 (TIR domain containing adaptor molecule 2)
- TMED7 (transmembrane p24 trafficking protein 7)
- TMED7-TICAM2 (TMED7-TICAM2 readthrough)
- TP53 (tumor protein p53)
- VHL (von Hippel-Lindau tumor suppressor)
- ZNF22 (zinc finger protein 22)
- ZNRD2 (zinc ribbon domain containing 2)
